Organism: Homo sapiens
Source: miEAA, GO Annotations indirect mature

microRNAs (13):
hsa-miR-1236-3p, hsa-miR-29c-5p, hsa-miR-3928-5p, hsa-miR-6515-3p, hsa-miR-3667-3p, hsa-miR-1266-3p, hsa-miR-6809-5p, hsa-miR-6866-5p, hsa-miR-7152-5p, hsa-miR-34b-3p, hsa-miR-6734-3p, hsa-miR-6806-3p, hsa-miR-6868-3p

microRNA set: granulocyte colony-stimulating factor signaling pathway (GO:0038158)
